Organism: Homo sapiens
Source: Probes & Drugs

Targets (4):
- CDK2 (cyclin dependent kinase 2): biochemical pActivity 6.6
- DYRK1A (dual specificity tyrosine phosphorylation regulated kinase 1A): inhibitor; biochemical pActivity 6.09
- GSK3B (glycogen synthase kinase 3 beta): biochemical pActivity 7.9; cellular pActivity 6.4
- PRKD1 (protein kinase D1): inhibitor; biochemical pActivity 6.03

Compound: GSK2276055A
